# CMTM7

Organism: Homo sapiens
Source: Harmonizome dataset Pathway Commons Protein-Protein Interactions
Set type: interacting protein
Association: protein-protein associations from low-throughput or high-throughput protein-protein interaction data
Measurement: association by data aggregation

CKLF-like MARVEL transmembrane domain containing 7. This gene belongs to the chemokine-like factor gene superfamily, a novel family that is similar to the chemokine and transmembrane 4 superfamilies. This gene is one of several chemokine-like factor genes located in a cluster on chromosome 3. The protein encoded by this gene is highly expressed in leukocytes, but its exact function is unknown. Alternatively spliced transcript variants encoding different isoforms have been identified. [provided by RefSeq, Jul 2008] (NCBI Entrez Gene Database, 112616)

Genes (1):
UBC

Link: http://www.ncbi.nlm.nih.gov/gene/112616
